Relations of Homo sapiens TIGIT in MSigDB transcription factor motif sets, through Pathway Commons

TIGIT has its expression controlled by CBFA2T2; CBFA2T3.